Transcription factor: HBP1 (HMG-box transcription factor 1)
Species: Homo sapiens
Database: ChEA3, Enrichr query co-occurrence library
Content: the 300 genes that most often appear with the factor in gene lists submitted for enrichment analysis

Co-occurring genes (298):
KLHL24 TXNIP NCOA3 CTDSP2 BTG1 CCNG2 CREBRF YPEL5 EGR1 BHLHE40 PNRC1 DUSP12 KLF6 DDIT4 BCL6 FOS SLC38A1 PDCD4 TSC22D3 GABARAPL1 COLEC11 JUN BTG2 ABCA1 ARRDC3
PIK3IP1 ZFP36L1 ITM2C KLF9 PXDN ARID5B PRNP PCMTD1 ZFP36 SGK1 BNIP3L FBXO32 CITED2 FOXO3 ATOSA TSC22D1 SQSTM1 NFKBIA YPEL3 CDKN1A PDPK1 ATF3 HOOK2 TP53INP1 SLC38A2
DUSP6 YPEL2 TCP11L2 MXI1 SELENOP ID2 DNAJB9 NDRG1 LRIG1 JUNB AHNAK GADD45A SOX4 MAP1LC3B HECA IRS2 PIGU SERINC1 POLR1G KLF4 SDCBP MTCH1 CALCOCO1 SESN1 CEBPB
GRN ITM2B HERPUD1 RHOB NAMPT PRKCSH INSIG1 DDIT3 MYLIP MCL1 EFNA2 MXD4 KDM3A NR1D2 KDM5B PPP1R15A CDKN1B RGS2 PIK3R1 VEGFA NR3C1 IRF1 ADD3 NFE2L2 STAT3
GLUL MYC JMY B2M HIF1A TGIF1 WSB1 GSN GATD3 LONP1 DDR2 AURKB CDK19 ID3 TGFBR2 VIM CD44 SMIM29 TCF7L2 RORA TNFAIP3 CD55 CAT HSPA8 LAMP2
FOXO1 MXD1 JUND IVNS1ABP ANXA1 TRIB1 H1-2 MARCKS MBNL2 CTSB NFIA DPYSL2 DDOST KDM7A HHAT PCMTD2 IFRD1 JMJD1C GBP2 CBLB IDH1 EIF4A2 IL6ST THBS1 SMIM14
SASH1 XBP1P1 RB1CC1 TOB1 ZFP36L2 TIPARP PBXIP1 ATXN1 NFIL3 WIPI1 IER3 MLF2 FTH1 BMF MBNL1 IRF2BP2 CCNG1 KLF10 TRAF3 HMOX1 PJA2 ZBTB20 TIMP2 PTEN ETS2
DUSP5 GDF15 CPEB4 APP SERPINB8 KLF3 EPAS1 FN1 TMEM59 SPARC HSPB1 ID1 FNDC3B TUBA1A ULK1 EPRS1 DLEC1 HMGCS1 DNPEP SMAD3 PDK4 UBE2H CCND1 IFNGR1 LITAF
LPIN1 CLIC4 GLRX MCM2 MSMO1 BCL2L11 CD9 PLPP3 NFIB TIMP3 KLF13 KAT2B RICTOR NBR1 ABHD4 FLNB AHR GADD45B SLC7A11 H2AC6 TFRC GNS NFKBIZ PBX1 SLC40A1
CCN1 ERRFI1 BAZ2B MT2A CHD2 MRPS12 LDLR BRIP1 SDC4 OGT ANXA2 CD164 STAT1 ITGB1 ARF4 FOXN3 LGALS3 ZFAND5 LDHA OPTN NFAT5 NUPR1 PLK2 SSBP2 MALAT1
ABTB1 NPC2 CHD6 EMP1 MRPS7 MKNK2 CCN2 IGF1R NR4A2 DHRS3 CEBPD FEM1C S100A10 HSPA5 STAT2 FNIP1 SMAD7 SERINC3 PHLDA1 MAFF RND3 FOSL2 GJA1 HOOK1 PXMP2
LAPTM4A SKIL CXCR4 AKAP13 IRF9 KLF2 PLPPR3 TPP1 TPM1 CCPG1 OSER1 HMGB2 PDE4B NRP1 ZEB2 RBL2 CFLAR LAMC1 SLC2A3 ETS1 IGFBP3 JUP SLC25A21
